# triglyceride homeostasis

Organism: Homo sapiens
Source: Harmonizome dataset GO Biological Process Annotations 2023
Set type: biological process
Association: gene-biological process associations from curated gene annotations
Measurement: association by literature curation

Any process involved in the maintenance of an internal steady state of triglyceride within an organism or cell. (Gene Ontology, GO_0070328)

Genes (32):
- LIPC (lipase C, hepatic type)
- APOC3 (apolipoprotein C3)
- SIRT1 (sirtuin 1)
- ANGPTL3 (angiopoietin like 3)
- ACSM2A (acyl-CoA synthetase medium chain family member 2A)
- FUNDC2 (FUN14 domain containing 2)
- FITM2 (fat storage inducing transmembrane protein 2)
- APOA4 (apolipoprotein A4)
- APOC2 (apolipoprotein C2)
- NR1H4 (nuclear receptor subfamily 1 group H member 4)
- NR1H3 (nuclear receptor subfamily 1 group H member 3)
- APOE (apolipoprotein E)
- XBP1 (X-box binding protein 1)
- GCKR (glucokinase regulator)
- HNF4A (hepatocyte nuclear factor 4 alpha)
- APOA1 (apolipoprotein A1)
- APOC4 (apolipoprotein C4)
- IL18 (interleukin 18)
- PLA2G12B (phospholipase A2 group XIIB)
- C1QTNF3 (C1q and TNF related 3)
- ANGPTL8 (angiopoietin like 8)
- SCARB1 (scavenger receptor class B member 1)
- LCP1 (lymphocyte cytosolic protein 1)
- DGAT2 (diacylglycerol O-acyltransferase 2)
- ANGPTL4 (angiopoietin like 4)
- APOA5 (apolipoprotein A5)
- GPIHBP1 (glycosylphosphatidylinositol anchored high density lipoprotein binding protein 1)
- CETP (cholesteryl ester transfer protein)
- MTLN (mitoregulin)
- PNPLA8 (patatin like domain 8, phospholipase A2)
- RORA (RAR related orphan receptor A)
- MLXIPL (MLX interacting protein like)

Link: http://amigo.geneontology.org/amigo/term/GO_0070328
